Organism: Homo sapiens
Source: Harmonizome dataset GO Cellular Component Annotations 2015
Set type: cellular component

Genes (67):
AQP2 AQP6 B2M CA4 CD74 CDC50A CHGA CLCN3 CPE CUZD1 DBH GOSR2 HLA-DPA1 HLA-DPB1 HLA-DQA2 HLA-DQB1 HLA-DQB2 HLA-DRA HLA-DRB1 HLA-DRB3 HLA-DRB4 HLA-DRB5 HLA-E HLA-F HLA-G
ICA1 LMAN1 MCFD2 PTPRN2 RAB11FIP5 RAB13 RAB26 RAB3A RASSF9 RPH3AL SAR1B SCAP SCG3 SCGN SEC13 SEC23A SEC23IP SEC24A SEC24B SEC24C SEC24D SEC31A SEC31B SLC17A7 SLC18A1
SLC18A2 SLC18A3 SLC30A8 SNTB2 SPRED2 SREBF1 SREBF2 STX17 SYCN SYT1 SYTL4 TMED10 USO1 VAMP2 VAMP7 VTI1A VTI1B

Gene set: transport vesicle membrane
The lipid bilayer surrounding a transport vesicle. (Gene Ontology, GO_0030658)
Link: http://amigo.geneontology.org/amigo/term/GO:0030658
